Organism: Sus scrofa
Source: Gene Ontology annotations
Aspect: biological process
Evidence codes: IBA biological aspect of ancestor; IEA electronic annotation

Genes annotated directly (4):
- IL17RA (interleukin 17 receptor A): involved in, IBA; IEA
- IL17RB (interleukin 17 receptor B): involved in, IBA
- IL17RD (interleukin 17 receptor D): involved in, IBA
- IL17REL (interleukin 17 receptor E like): involved in, IBA

Genes annotated directly: involved in, IEA (8):
IKBKE, IL17F, NOTCH1, TRAF2, TRAF3IP2, TRAF5, TRAF6, USP25

GO term: interleukin-17-mediated signaling pathway
The series of molecular signals initiated by interleukin-17 binding to its receptor on the surface of a target cell, and ending with the regulation of a downstream cellular process, e.g. transcription.
Identifier: GO:0097400
Synonyms: IL-17-mediated signaling pathway; IL-17-mediated signalling pathway; interleukin-17-mediated signalling pathway
Parent terms: is a cytokine-mediated signaling pathway; part of cellular response to interleukin-17
